Organism: Caenorhabditis elegans
Source: Gene Ontology annotations
Aspect: molecular function
Evidence codes: IBA biological aspect of ancestor

Genes annotated directly (2):
- ptc-3 (Protein patched homolog 3): enables, IBA
- ptc-1 (Protein patched homolog 1;SSD domain-containing protein): enables, IBA

GO term: hedgehog receptor activity
Combining with a member of the hedgehog protein family and transmitting the signal across the membrane to initiate a change in cell activity.
Identifier: GO:0008158
Synonyms: patched activity
Parent terms: is a transmembrane signaling receptor activity
